Gene list: PMC10854812__F8
Species: Homo sapiens
Database: Harmonizome dataset PFOCR Pathway Figure Associations 2024
Description: Models of both non-receptor tyrosine kinase- (NRTKs) and receptor tyrosine kinase-mediated signaling pathways in tumor progression and drug resistance (Pathway Figure Optical Character Recognition, )
Study: PMC10854812
Link: https://pfocr.wikipathways.org/figures/PMC10854812__F8.html
Set type: pathway
Association: protein-pathway associations extracted from figures in published literature
Measurement: association by literature curation

Genes (9):
- FYN (FYN proto-oncogene, Src family tyrosine kinase)
- STAT3 (signal transducer and activator of transcription 3)
- PTEN (phosphatase and tensin homolog)
- MDM2 (MDM2 proto-oncogene)
- DEPTOR (DEP domain containing MTOR interacting protein)
- BRAF (B-Raf proto-oncogene, serine/threonine kinase)
- NRAS (NRAS proto-oncogene, GTPase)
- GRB2 (growth factor receptor bound protein 2)
- GRB7 (growth factor receptor bound protein 7)
